# cGMP Effects R-HSA-418457

Organism: Homo sapiens
Source: Enrichr library Reactome 2022
Set type: genes taking part in a curated pathway
Resource: https://reactome.org/download-data

Genes (15):
- IRAG1 (inositol 1,4,5-triphosphate receptor associated 1)
- PRKG1 (protein kinase cGMP-dependent 1)
- KCNMB3 (potassium calcium-activated channel subfamily M regulatory beta subunit 3)
- PDE2A (phosphodiesterase 2A)
- KCNMB1 (potassium calcium-activated channel subfamily M regulatory beta subunit 1)
- PRKG2 (protein kinase cGMP-dependent 2)
- PDE5A (phosphodiesterase 5A)
- PDE9A (phosphodiesterase 9A)
- KCNMB4 (potassium calcium-activated channel subfamily M regulatory beta subunit 4)
- PDE10A (phosphodiesterase 10A)
- KCNMA1 (potassium calcium-activated channel subfamily M alpha 1)
- PDE1A (phosphodiesterase 1A)
- PDE1B (phosphodiesterase 1B)
- ITPR1 (inositol 1,4,5-trisphosphate receptor type 1)
- PDE11A (phosphodiesterase 11A)
